Organism: Caenorhabditis elegans
Source: Gene Ontology annotations
Aspect: biological process
Evidence codes: IMP mutant phenotype

Genes annotated directly (1):
- nhr-176 (Nuclear hormone receptor family nhr-176): involved in, IMP PMID:23922869

Further genes annotated to more specific terms (42):
ahr-1 cyp-23A1 cyp-33A1 cyp-33B1 cyp-33C1 cyp-33C11 cyp-33C12 cyp-33C2 cyp-33C3 cyp-33C4 cyp-33C5 cyp-33C6 cyp-33C7 cyp-33C8 cyp-33C9 cyp-33D1 cyp-33D3 cyp-33E1 cyp-33E2 cyp-33E3 cyp-34A1 cyp-34A10 cyp-34A2 cyp-34A5 cyp-34A6
cyp-34A7 cyp-34A8 cyp-34A9 cyp-35A1 cyp-35A2 cyp-35A3 cyp-35A4 cyp-35A5 cyp-35B1 cyp-35B2 cyp-35B3 cyp-35C1 cyp-35D1 cyp-36A1 dach-1 daf-9 klf-1

GO term: cellular response to xenobiotic stimulus
Any process that results in a change in state or activity of a cell (in terms of movement, secretion, enzyme production, gene expression, etc.) as a result of a stimulus from a xenobiotic, a compound foreign to the organism exposed to it. It may be synthesized by another organism (like ampicilin) or it can be a synthetic chemical.
Identifier: GO:0071466
Parent terms: is a response to xenobiotic stimulus; is a cellular response to chemical stimulus
Child terms with annotated genes: xenobiotic metabolic process (43)
